# KLHL31

Organism: Homo sapiens
Source: miEAA, miRTarBase mature

microRNAs (5):
hsa-miR-4452, hsa-miR-590-3p, hsa-miR-4311, hsa-miR-183-3p, hsa-miR-218-5p
